SEVOFLURANE
Homo sapiens, Probes & Drugs

Targets (30):
- ATP2A1 (ATPase sarcoplasmic/endoplasmic reticulum Ca2+ transporting 1): inhibitor
- ATP2A2 (ATPase sarcoplasmic/endoplasmic reticulum Ca2+ transporting 2): inhibitor
- ATP2B1 (ATPase plasma membrane Ca2+ transporting 1): inhibitor
- ATP2B2 (ATPase plasma membrane Ca2+ transporting 2): inhibitor
- ATP2B3 (ATPase plasma membrane Ca2+ transporting 3): inhibitor
- ATP2B4 (ATPase plasma membrane Ca2+ transporting 4): inhibitor
- ATP2C1 (ATPase secretory pathway Ca2+ transporting 1): inhibitor
- ATP2C2 (ATPase secretory pathway Ca2+ transporting 2): inhibitor
- CCDC51 (coiled-coil domain containing 51): activator
- GABRA1 (gamma-aminobutyric acid type A receptor subunit alpha1): positive allosteric modulator, agonist; drug target
- GABRA2 (gamma-aminobutyric acid type A receptor subunit alpha2): positive allosteric modulator, agonist; drug target
- GABRA3 (gamma-aminobutyric acid type A receptor subunit alpha3): positive allosteric modulator, agonist; drug target
- GABRA4 (gamma-aminobutyric acid type A receptor subunit alpha4): positive allosteric modulator, agonist; drug target
- GABRA5 (gamma-aminobutyric acid type A receptor subunit alpha5): positive allosteric modulator, agonist; drug target
- GABRA6 (gamma-aminobutyric acid type A receptor subunit alpha6): positive allosteric modulator, agonist; drug target
- GABRB1 (gamma-aminobutyric acid type A receptor subunit beta1): positive allosteric modulator, agonist; drug target
- GABRB2 (gamma-aminobutyric acid type A receptor subunit beta2): positive allosteric modulator, agonist; drug target
- GABRB3 (gamma-aminobutyric acid type A receptor subunit beta3): positive allosteric modulator, agonist; drug target
- GABRD (gamma-aminobutyric acid type A receptor subunit delta): positive allosteric modulator, agonist; drug target
- GABRE (gamma-aminobutyric acid type A receptor subunit epsilon): positive allosteric modulator, agonist; drug target
- GABRG1 (gamma-aminobutyric acid type A receptor subunit gamma1): positive allosteric modulator, agonist; drug target
- GABRG2 (gamma-aminobutyric acid type A receptor subunit gamma2): positive allosteric modulator, agonist; drug target
- GABRG3 (gamma-aminobutyric acid type A receptor subunit gamma3): positive allosteric modulator, agonist; drug target
- GABRP (gamma-aminobutyric acid type A receptor subunit pi): positive allosteric modulator, agonist; drug target
- GABRQ (gamma-aminobutyric acid type A receptor subunit theta): positive allosteric modulator, agonist; drug target
- GLRA1 (glycine receptor alpha 1): positive modulator; drug target
- GLRB (glycine receptor beta): positive modulator; drug target
- GRIA1 (glutamate ionotropic receptor AMPA type subunit 1): antagonist
- KCNK10 (potassium two pore domain channel subfamily K member 10): opener; drug target
- MT-ND1 (mitochondrially encoded NADH dehydrogenase 1): inhibitor
